regulation of cellular localization
Saccharomyces cerevisiae S288C, Gene Ontology annotations

Any process that modulates the frequency, rate or extent of a process in which a cell, a substance, or a cellular entity is transported to, or maintained in a specific location within or in the membrane of a cell.

Identifier: GO:0060341
Synonyms: regulation of cellular localisation
Parent terms: is a regulation of localization; is a regulation of cellular process
Regulates: regulates cellular localization
Child terms with annotated genes: regulation of intracellular transport (33); regulation of protein localization to membrane (2); regulation of ribonucleoprotein complex localization (7)
Aspect: biological process
Evidence codes: IDA direct assay

Genes annotated directly (1):
- ATG13 (serine/threonine protein kinase regulatory subunit ATG13): involved in, IDA PMID:31352862

Further genes annotated to more specific terms (36):
BRE5 CDC55 CLA4 CSE1 EMA19 FUS3 GLE2 GSP1 HRR25 ISW1 KAP95 MDM30 NOG2 NUP100 NUP145 NUP192 PHO85 PIK1 POR1 PPH22 REA1 RIO2 RSP5 SAR1 SCS2
SEC13 SEC23 SEC24 SEC31 SGF73 SKY1 SLT2 SPC2 STE24 TUB2 UBP3
